Set: mef2b
Species: Homo sapiens
Database: Harmonizome dataset GeneRIF Biological Term Annotations
Description: myocyte enhancer factor 2B. The product of this gene is a member of the MADS/MEF2 family of DNA binding proteins. The protein is thought to regulate gene expression, including expression of the smooth muscle myosin heavy chain gene. This region undergoes considerable alternative splicing, with transcripts supporting two non-overlapping loci (GeneID 729991 and 100271849) as well as numerous read-through transcripts that span both loci (annotated as GeneID 4207). Several isoforms of this protein are expressed from either this locus or from some of the read-through transcripts annotated on GeneID 4207. [provided by RefSeq, Jan 2014] (NCBI Entrez Gene Database, 100271849)
Set type: biological term
Association: gene-biological term associations from literature-supported statements describing functions of genes
Measurement: association by literature curation

Genes (4):
MEF2B, CABIN1, KMT2D, BCL6
